Organism: Homo sapiens
Source: Harmonizome dataset GAD Gene-Disease Associations
Set type: disease
Association: gene-disease associations curated from genetic association studies
Measurement: genetic association by data aggregation from genome-wide association and other genetic association studies

Genes (9):
- SCN5A (sodium voltage-gated channel alpha subunit 5)
- KCNH2 (potassium voltage-gated channel subfamily H member 2)
- NOS1AP (nitric oxide synthase 1 adaptor protein)
- RNF207 (ring finger protein 207)
- ATP1B1 (ATPase Na+/K+ transporting subunit beta 1)
- KCNE1 (potassium voltage-gated channel subfamily E regulatory subunit 1)
- PLN (phospholamban)
- KCNQ1 (potassium voltage-gated channel subfamily Q member 1)
- KCNJ2 (potassium inwardly rectifying channel subfamily J member 2)

Gene set: arrhythmias, cardiac; long qt syndrome
disease cluster belonging to disease group cardiovascular (Genetic Association Database)
